prostate gland epithelium
Rattus norvegicus, TISSUES (Jensen lab), knowledge channel; confidence from 1 to 5

Normal prostatic epithelium is composed of basal and luminal cells.

Identifier: BTO:0002397
Parent terms: is a epithelium; part of prostate gland
Aspect: BrendaTissueOBO

Genes annotated directly: confidence 4, UniProtKB-RC (430):
Otulinl, Vapa, Klk1, Tsc22d3, Klhdc2, Chkb, Serp1, Bcl10, Echs1, Plp2, Mmp7, Fam115e, Leprot, Tubb2b, Scgb2a1-2, Xpnpep1, Hk3, Bspry, Hist2h4a-4, Gins4, Sigmar1, Tnf, Lamtor1, Pttg1ip, Enpep,
Gne, Scgb2a1, Hes1, Naxe, Nap1l3, Dus3l, Zfp260, Sars1, C1s, Tmem54, Arpc1b, Nfkbil1, Scd2, Elmo3, Epb41l4b, Acbd5-2, Msmb, Mboat2, Elp2, Igfbp6, Timp1, Cyp4f18, Rcbtb2, Erbb2, Adrm1,
Rassf2, Calr, Fcgrt, Oxr1, Alg6, Tecpr1, Hmox2, Casq1, Aldh2, Rgs2, Tent5b, Rnf138, Vcp, Arhgef25, Junb, Cav2, Got2, Nucb2, Gprc5c, Atxn10, Ptn, Sil1, Akr7a2, Trip12, Gpr108,
Ssr3, Tpr, H4f16, Rab4a, Plpp2, Tpi1, Cracr2b, Hp1bp3, Ptk2b, Tctn2, Ckb, Wars1, Hoxd9, Ptprs, Wdr91, Edc4, Trmt1l, Hist2h4a-2, Entpd5, Mtarc2, Hspa5, Rtn3, Jup, Cnn1, Mob1a,
Slc2a1, Serpinb10, Hist2h4a-6, Zfp523, Esyt1, Gaa, Rhoa, Map3k7, Capn1, Xylb, Defb50, Gps1, Tmed2, Tsku, Tfam, Acp3, Cnn3, Prrc1, Snap47, Atad3a, Mvb12a, Ift70b, B4galt3, Vmp1, Tef,
Dazap2, Numb, Sod3, Jtb, Coa8-2, Tpcn1, Smagp, Ilkap, ENSRNOP00000065656, Echdc3, Aasdhppt, Atf5, Ggta1, Tril, Gosr2, Cry1, Smarcd2, Gdi2, H4c14, Rraga, Emb, Rpap1, Tor1aip2, Zfp518a, Cdc37,
Krt15, Zcrb1, Pik3c3, Ppp1cb, Myh1, Mks1, C13h1orf116, Prss8, Slc39a11, Nr1d1, Hdac3, Eif5a, Cops2, Zfyve27, Micu1, Acta1, Nfe2l2, Capza2, Pdk2, Mmp11, Rtf2, Ddit4, St7, Nbl1, LOC103694506,
Nucb1, Rplp2, Aoc3, Dab2, Eif2s3, Plekha4, Chp1, Rae1, Slc71a2, Cd164, Gltp, Ckm, Dele1, Pgam1, Lrrc26, A3galt2, Cavin3, Trim63, Hmgcl, Lrif1, Vat1, H4c1, Slc48a1, Rplp0, Atp1a1,
Sparc, Id3, Necap2, Mlycd, Cbx7, Tagln, Arrdc1, Serping1, Hist1h4b, Nploc4, P2rx1, Wdr18, Cdk5rap1, Pelp1, Lsr, Fscn1, Ubc, Rhoq, Eml2, Dok3, Cr1l, Tmem45b, Poglut3, Ces1d, Slc39a13,
Rad9b, Ptgis, Dynll2, Acsf2, Dapk3, Ctdnep1, Pkn1, Pfn1, Ube3d, Nsmce1, Capn2, Ets1, Gstt2, Krt5, Gdi1, Ocln, Cfap20, Lum, Eef2, Rab1a, Ostf1, Rbbp7, Prpf19, Mid1ip1, Scarb2,
Atp5f1b, Rcn2, Adam15, Aco2, Krtcap3, Liph, Fgr, Tle5, Adh1c, Usp16, Slc1a1, Ngrn, F11r, Ccdc8, Neu3, Pitx1, Scgb1d2, Coa8, Nxph1, Slc25a38, Pgrmc1, Ak2, Hist2h4a, Hmgcr, Lta4h,
Arfgap2, Ca2, Ptma, Ppib, Sp110, Krt8, Hist2h4a-3, Eif5, Mterf3, Naaa, Plekhh3, Fsaf1, Got1, Tmem150c, Cnppd1, Anxa1, C1galt1c1, Nit2, Rusf1, Acadl, Ppp4r1, Orc4, Yrdc, Tgm2, Csrp1,
Dab2ip, Cog7, Bet1, Tdp2, Atp1b3, Hsd17b6, Aldoc, Aldh16a1, Limd1, Pbsn, Cldn3, Rhbdf1, Rita1, Pex3, Elp6, Lasp1, Eif6, Trip10, Havcr1, Crbn, Syp, Bcas1, F2rl1, Rnf4, Hspb8,
Dkc1, Rab26, Unc119, Gnb2, Alcam, Ptmal5, Atp5f1a, Tmc4, Dnaja1, P4hb, Bmal1, Nr2c1, Tmem79, Stambp, Ilk, Raf1, Cldn1, Large2, Taf1c, Fam32a, Ube2s, Aldoa, Rbm43, Wls, Sdc1,
Cyp4a8, Alad, Drc4, Cd24, Ankrd16, Ifi30, Hmgb1-2, Sdcbp, Bace2, Il17re, Coq2, Alas1, Ca3, Pdia3, Ppt2, Aacs, Esrp1, Ceacam1, Hist1h4a, Ar, Rab11b, Hist2h4a-5, Sox10, Ushbp1, Rbbp9,
Washc1, Add1, P22k15, Cyb5r3, Vim, Dld, Copb1, Ctse, Ube4a, Tbc1d14, Bhlha15, Slc11a1, Dars2, Tomm34, Acly, Adm, Dnajc3, Get1, Zdhhc7, Ywhaq, Prkab1, Cyp27a1, Akr1b1, Cldn7, Tacstd2,
C1qtnf6, Nagk, Grina, P2ry2, Camk2d, Lrrc8e, Esrp2, Dpp3, Crip2, Unc50, Nudc, Cd14, Actn4, Hpgd, Pawr, Gpnmb, Jund, Tmem19, Suox, Vdac3, Kdm8, Tmco4, Cyp20a1, Srebf2, Gask1b,
L3mbtl2, Smad3, Hist2h4a-7, Galnt11, Ube2z
